Organism: Homo sapiens
Source: Enrichr library Rare Diseases GeneRIF Gene Lists
Set type: genes associated with a disease
Resource: https://www.ncbi.nlm.nih.gov/gene/about-generif

Genes (11):
ALMS1 ALPL MECP2 MEGF10 MPZ NALCN PRX ROBO3 SLC35A3 SMARCA4 ST3GAL5

Set: Infantile scoliosis
